Organism: Saccharomyces cerevisiae S288C
Source: Saccharomyces Genome Database phenotype annotations

Genes whose perturbation gives this phenotype (2):
- MAD3 (Mad3p): null, classical genetics PMID:15951820
- SOK2 (Sok2p): null, classical genetics, mutant undergoes meiosis much faster than wt PMID:32385261

Phenotype: meiosis: premature
A specialized cell division in which a single diploid cell undergoes two nuclear divisions following a single round of DNA replication in order to produce four daughter cells that contain half the number of chromosomes as the diploid cell.
